# oblique male muscle

Organism: Caenorhabditis elegans
Source: WormBase anatomy annotations

specialized muscle type in the male.

Genes expressed here (6):
- ntr-2 (Nematocin receptor 2): WBPaper00041684
- unc-29 (Acetylcholine receptor subunit beta-type unc-29): WBPaper00038246
- unc-38 (Acetylcholine receptor subunit alpha-type unc-38): WBPaper00038246
- unc-63 (Acetylcholine receptor subunit alpha-type unc-63): WBPaper00038246
- lgc-35 (Gamma-aminobutyric acid receptor subunit beta): WBPaper00046442
- etr-1 (RRM domain-containing protein): WBPaper00038444

Further genes annotated to more specific terms (17):
- unc-68 (Ryanodine receptor)
- cysl-1 (Cysteine synthase 1)
- unc-15 (Paramyosin)
- unc-7 (Innexin;Innexin unc-7)
- lev-11 (Levamisole resistant protein 11;Tropomyosin;Tropomyosin isoforms a/b/d/f;Tropomyosin isoforms c/e)
- myo-3 (Myosin-3)
- rig-6 (Contactin rig-6)
- mab-23 (DM domain-containing protein mab-23)
- unc-45 (UNC-45/Cro1/She4 central domain-containing protein)
- unc-103 (Cyclic nucleotide-binding domain-containing protein;Potassium voltage-gated channel unc-103)
- smp-1 (Sema domain-containing protein;Semaphorin-1A)
- plx-1 (Sema domain-containing protein)
- itr-1 (Inositol 1,4,5-trisphosphate receptor itr-1)
- gsa-1 (Guanine nucleotide-binding protein G(s) subunit alpha)
- tni-3 (Troponin I 3)
- acr-16 (Acetylcholine receptor subunit alpha-type acr-16)
- egl-5 (Homeobox protein egl-5)

Identifier: WBbt:0006910
Parent terms: is a male-specific; is a non-striated muscle; is a body muscle cell
Child terms with annotated genes: anterior oblique muscle (18); posterior oblique muscle (15)
